# N-acetylglucosamine-6-sulfatase activity

Organism: Bos taurus
Source: Gene Ontology annotations
Aspect: molecular function
Evidence codes: IBA biological aspect of ancestor; IEA electronic annotation; ISS sequence or structural similarity

Catalysis of the hydrolysis of the 6-sulfate group of the N-acetyl-D-glucosamine 6-sulfate units of heparan sulfate and keratan sulfate.

Genes annotated directly (3):
- SULF1 (sulfatase 1): enables, IEA; ISS; IBA
- SULF2 (sulfatase 2): enables, IEA; IBA
- GNS (glucosamine (N-acetyl)-6-sulfatase): enables, IEA; ISS; IBA

Identifier: GO:0008449
Synonyms: N-acetylglucosamine-6-sulphatase activity
Parent terms: is a sulfuric ester hydrolase activity
